microRNA set: GGACGGA
Species: Homo sapiens
Database: miEAA, miRBase Seed family mature

microRNAs (1):
hsa-miR-184
